Organism: Homo sapiens
Source: PanglaoDB
Organ: Brain
Germ layer: Ectoderm

Canonical markers (56):
SALL1 MRC2 ITGAM ALDH1A2 CEBPA TMEM119 CD53 CCR5 CD40 TGFBR1 SLC2A5 PTGS1 CLEC10A S100A8 AIF1 SLCO2B1 SKI HPGDS LTC4S ADRB2 ITGAX MAFB TCIRG1 LAG3 GPR34
S100A9 C5AR1 CD180 CTSS APBB1IP P2RY12 CSF1R CCL3 CYTH4 CX3CR1 P2RY6 EGR1 P2RY13 UCP2 SPHK1 FOS GPR183 TREM2 PF4 P2RX7 CLEC3B ITGB5 MERTK LPCAT2 VAV1
OLFML3 CCRL2 COLEC12 ENTPD1 CCL4 C1QB

Other markers (15):
- AEBP1 (AE binding protein 1)
- BIN2 (bridging integrator 2)
- CMTM6 (CKLF like MARVEL transmembrane domain containing 6)
- CSF3R (colony stimulating factor 3 receptor)
- CYFIP1 (cytoplasmic FMR1 interacting protein 1)
- IL10RA (interleukin 10 receptor subunit alpha)
- IL21R (interleukin 21 receptor)
- LAIR1 (leukocyte associated immunoglobulin like receptor 1)
- MYO1F (myosin IF)
- PTAFR (platelet activating factor receptor)
- PTGDS (prostaglandin D2 synthase)
- STING1 (stimulator of interferon response cGAMP interactor 1)
- SUSD3 (sushi domain containing 3)
- TBXAS1 (thromboxane A synthase 1)
- TFF3 (trefoil factor 3)

Cell type: Microglia
